Gene list: mesoderm development (GO:0007498)
Species: Danio rerio
Database: FishEnrichr library GO Biological Process 2018
Set type: genes annotated to a Gene Ontology biological process

Genes (37):
acvr1l aldh1a2 arrb1 bcl9l cdh2 clocka dact2 eif4g2a eif4g2b fgf17 fgf8a gadd45aa kmt2a msgn1 myf5 ndr1 osr1 pcdh10b pou5f3 prkci quob rela smad3a sox32 sp5a
sp5l spaw tal1 tbx16 tbx2b tbxta tdgf1 tncb vsx1 wnt3a wnt8a zmiz2
